GO term: hydrogen peroxide transmembrane transport
Species: Canis lupus familiaris
Database: Gene Ontology annotations
Description: The process in which H2O2 is transported across a membrane.
Identifier: GO:0080170
Synonyms: hydrogen peroxide membrane transport
Parent terms: is a transmembrane transport
Aspect: biological process
Evidence codes: IEA electronic annotation

Genes annotated directly: involved in, IEA (4):
AQP1 AQP11 AQP8 AQP9
